Organism: Xenopus tropicalis
Source: Gene Ontology annotations
Aspect: biological process
Evidence codes: IBA biological aspect of ancestor

Genes annotated directly (1):
- flot1 (flotillin 1): involved in, IBA

Further genes annotated to more specific terms (8):
- ankrd13a (ankyrin repeat domain 13A)
- ankrd13b (ankyrin repeat domain 13B)
- fmr1 (fragile X messenger ribonucleoprotein 1)
- iqsec1 (IQ motif and Sec7 domain 1)
- iqsec2 (IQ motif and Sec7 domain 2)
- iqsec3 (IQ motif and Sec7 domain 3)
- lrpap1
- pick1 (protein interacting with PRKCA 1)

GO term: regulation of receptor internalization
Any process that modulates the frequency, rate or extent of receptor internalization.
Identifier: GO:0002090
Parent terms: is a regulation of receptor-mediated endocytosis
Regulates: regulates receptor internalization
Child terms with annotated genes: negative regulation of receptor internalization (3); positive regulation of receptor internalization (2); regulation of postsynaptic neurotransmitter receptor internalization (3)
